# macular degeneration

Organism: Homo sapiens
Source: Alliance of Genome Resources disease annotations
Evidence codes: IAGP association of genotype and phenotype; IDA direct assay; IEA electronic annotation; IEP expression pattern; IMP mutant phenotype

A retinal degeneration characterized by gradual deterioration of light-sensing cells in the tissues at the back of the eye and has symptom vision loss.

Associated genes (53):
- TRA2B (transformer 2 beta homolog): marker, IEP PMID:24098751
- ERCC6 (ERCC excision repair 6, chromatin remodeling factor): marker, IEP PMID:21072178
- ERCC2 (ERCC excision repair 2, TFIIH core complex helicase subunit): implicated, IAGP PMID:20375340
- BAD (BCL2 associated agonist of cell death): marker, IEP PMID:22773904
- C3 (complement C3): implicated, IAGP PMID:20157618; IAGP PMID:18325906
- CRP (C-reactive protein): marker, IEP PMID:16225921 | implicated, IDA PMID:20346514
- PRPH2 (peripherin 2): implicated, IAGP PMID:20335603; IAGP PMID:14557182
- IL17A (interleukin 17A): implicated, IAGP PMID:25028103 | marker, IEP PMID:21762495
- SERPINE1 (serpin family E member 1): marker, IEP PMID:17675241
- SOD1 (superoxide dismutase 1): marker, IEP PMID:23848218
- ABCA4 (ATP binding cassette subfamily A member 4): implicated, IAGP PMID:9295268
- CDKN1B (cyclin dependent kinase inhibitor 1B): marker, IEP PMID:20054800
- SERPING1 (serpin family G member 1): implicated, IAGP PMID:20606025; IAGP PMID:20576771 | marker, IEP PMID:21852020
- PPARGC1A (PPARG coactivator 1 alpha): implicated, IAGP PMID:23335958
- FAS (Fas cell surface death receptor): marker, IEP PMID:9488273
- SIRT1 (sirtuin 1): marker, IEP PMID:21890195
- CCR2 (C-C motif chemokine receptor 2): marker, IEP PMID:16857270; IEP PMID:24142887
- CFB (complement factor B): implicated, IAGP PMID:22232432; IAGP PMID:19696172; IAGP PMID:23233260; 2 more
- BAX (BCL2 associated X, apoptosis regulator): marker, IEP PMID:20054800
- GSTM3 (glutathione S-transferase mu 3): marker, IEP PMID:22410570
- HSPA8 (heat shock protein family A (Hsp70) member 8): marker, IEP PMID:19684010
- GSR (glutathione-disulfide reductase): implicated, IDA PMID:7803358
- ESR1 (estrogen receptor 1): implicated, IAGP PMID:17325140
- MT-ND4 (mitochondrially encoded NADH dehydrogenase 4): implicated, IAGP PMID:19434233
- BMP4 (bone morphogenetic protein 4): marker, IEP PMID:19158083
- TLR4 (toll like receptor 4): implicated, IAGP PMID:15829498
- CX3CR1 (C-X3-C motif chemokine receptor 1): implicated, IAGP PMID:15208270; IAGP PMID:15944936; IAGP PMID:22816662
- CD36 (CD36 molecule (CD36 blood group)): implicated via orthology, IEA based on Cd36 (Rno)
- BEST1 (bestrophin 1): implicated, IAGP PMID:9662395
- EFEMP1 (EGF-like fibulin extracellular matrix protein 1): marker, IEP PMID:12242346
- ADIPOR1 (adiponectin receptor 1): implicated, IAGP PMID:22387454
- HTRA1 (HtrA serine peptidase 1): implicated, IAGP PMID:17426452
- MMP9 (matrix metallopeptidase 9): marker, IEP PMID:22773904; IEP PMID:22490043
- GSTM1 (glutathione S-transferase mu 1): implicated, IAGP PMID:21212706 | marker, IEP PMID:22410570
- KDR (kinase insert domain receptor): implicated, IAGP PMID:24365177
- NQO1 (NAD(P)H quinone dehydrogenase 1): implicated, IAGP PMID:23276910
- PON1 (paraoxonase 1): implicated, IAGP PMID:23538572; IAGP PMID:22956172 | marker, IEP PMID:23432778
- CFI (complement factor I): implicated, IAGP PMID:23685748; IAGP PMID:22815349
- CACNG3 (calcium voltage-gated channel auxiliary subunit gamma 3): implicated, IAGP PMID:21169531
- SAMD7 (sterile alpha motif domain containing 7): implicated, IAGP
- SRSF10 (serine and arginine rich splicing factor 10): marker, IEP PMID:24098751
- APOE (apolipoprotein E): implicated, IAGP PMID:12567264; IAGP PMID:19384966; IMP PMID:16079201
- CFH (complement factor H): implicated, IAGP PMID:23362846; IAGP PMID:16877387; IAGP PMID:23534868; 5 more
- MMP2 (matrix metallopeptidase 2): implicated, IAGP PMID:18359774
- FBN2 (fibrillin 2): implicated, IAGP
- MIR23A (microRNA 23a): marker, IEP PMID:21693609
- CRYAB (crystallin alpha B): marker via orthology, IEA based on Cryab (Rno)
- CDKN1A (cyclin dependent kinase inhibitor 1A): marker, IEP PMID:20054800
- CCL2 (C-C motif chemokine ligand 2): marker, IEP PMID:24142887; IEP PMID:22172228
- SERPINF1 (serpin family F member 1): marker, IEP PMID:16019000 | marker via orthology, IEA based on Serpinf1 (Rno)
- NFE2L2 (NFE2 like bZIP transcription factor 2): implicated, IAGP PMID:23276910
- ELN (elastin): marker, IEP PMID:16123400
- C2 (complement C2): implicated, IAGP PMID:16518403; IAGP PMID:23233260; IAGP PMID:22232432; 2 more

Shown not to apply (11):
- APOE : not implicated, IAGP PMID:10859513
- C2 : not implicated, IAGP PMID:23112567; IAGP PMID:19169232; IAGP PMID:22273503
- CCR2 : not marker, IEP PMID:18172114
- CFB : not implicated, IAGP PMID:18806293; IAGP PMID:22273503
- CFH : not implicated, IAGP PMID:16710702
- CFI : not implicated, IAGP PMID:23900096
- CX3CR1 : not implicated, IAGP PMID:22816662; IAGP PMID:25050486
- MMP2 : not implicated, IAGP PMID:23536957
- PON1 : not implicated, IAGP PMID:15774926; IAGP PMID:15488805
- SERPING1 : not implicated, IAGP PMID:20606025; IAGP PMID:21526158; IAGP PMID:19169411
- TLR4 : not implicated, IAGP PMID:19628747; IAGP PMID:18172114

Further genes annotated to more specific terms (51):
- ANXA5 (annexin A5)
- APOH (apolipoprotein H)
- ARMS2 (age-related maculopathy susceptibility 2)
- C9 (complement C9)
- CD46 (CD46 molecule)
- CDH3 (cadherin 3)
- CFHR1 (complement factor H related 1)
- CFHR3 (complement factor H related 3)
- CHST5 (carbohydrate sulfotransferase 5)
- CHST6 (carbohydrate sulfotransferase 6)
- CLEC3B (C-type lectin domain family 3 member B)
- CLU (clusterin)
- CRYBA1 (crystallin beta A1)
- CST3 (cystatin C)
- CTNNA1 (catenin alpha 1)
- ELOVL4 (ELOVL fatty acid elongase 4)
- EPO (erythropoietin)
- FBLN5 (fibulin 5)
- FGF2 (fibroblast growth factor 2)
- FLT1 (fms related receptor tyrosine kinase 1)
- GSTP1 (glutathione S-transferase pi 1)
- GSTT1 (glutathione S-transferase theta 1)
- HIF1A (hypoxia inducible factor 1 subunit alpha)
- HMCN1 (hemicentin 1)
- IGF1 (insulin like growth factor 1)
- IGF1R (insulin like growth factor 1 receptor)
- IGFBP2 (insulin like growth factor binding protein 2)
- IL6 (interleukin 6)
- IMPG1 (interphotoreceptor matrix proteoglycan 1)
- IMPG2 (interphotoreceptor matrix proteoglycan 2)
- LOXL1 (lysyl oxidase like 1)
- MAPKAPK3 (MAPK activated protein kinase 3)
- MIR210 (microRNA 210)
- MTHFR (methylenetetrahydrofolate reductase)
- NOS3 (nitric oxide synthase 3)
- PDGFB (platelet derived growth factor subunit B)
- PDGFRB (platelet derived growth factor receptor beta)
- PRDM13 (PR/SET domain 13)
- PROM1 (prominin 1)
- RAX2 (retina and anterior neural fold homeobox 2)
- RDH8 (retinol dehydrogenase 8)
- RP1L1 (RP1 like 1)
- RPGR (retinitis pigmentosa GTPase regulator)
- SOD2 (superoxide dismutase 2)
- TIMP1 (TIMP metallopeptidase inhibitor 1)
- TIMP2 (TIMP metallopeptidase inhibitor 2)
- TIMP3 (TIMP metallopeptidase inhibitor 3)
- TLR2 (toll like receptor 2)
- TLR3 (toll like receptor 3)
- VEGFA (vascular endothelial growth factor A)
- VLDLR (very low density lipoprotein receptor)

Identifier: DOID:4448
Synonyms: macular degeneration of retina; macular degenerations; macular dystrophies; macular dystrophy; MACULAR DYSTROPHY WITH OR WITHOUT CONE DYSFUNCTION; MACULAR DYSTROPHY WITH OR WITHOUT EXTRAOCULAR FEATURES
Parent terms: is a retinal degeneration; is a Diseases of the Aged
Child terms with annotated genes: occult macular dystrophy (1); vitelliform macular dystrophy (5); bestrophinopathy (1); patterned macular dystrophy (4); retinitis pigmentosa 91 (2); retinal macular dystrophy (5); Sorsby's fundus dystrophy (1); congenital hypotrichosis with juvenile macular dystrophy (1); ectodermal dysplasia, ectrodactyly, and macular dystrophy syndrome (1); Kuhnt-Junius degeneration (28); degeneration of macula and posterior pole (53); macular retinal edema (13); X-Linked Macular Dystrophy (1)
